Organism: Sus scrofa
Source: Gene Ontology annotations
Aspect: biological process
Evidence codes: IEA electronic annotation

Genes annotated directly (1):
- SLC34A1 (solute carrier family 34 member 1): involved in, IEA

Further genes annotated to more specific terms (3):
- AQP2 (aquaporin 2)
- SLC39A8 (solute carrier family 39 member 8)
- AQP1 (aquaporin 1)

GO term: response to mercury ion
Any process that results in a change in state or activity of a cell or an organism (in terms of movement, secretion, enzyme production, gene expression, etc.) as a result of a mercury ion stimulus.
Identifier: GO:0046689
Synonyms: response to mercury
Parent terms: is a response to metal ion
Child terms with annotated genes: detoxification of mercury ion (1); cellular response to mercury ion (2)
